Module: M12.3 Cell cycle
Species: Homo sapiens
Database: BloodGen3 blood transcription modules
Module aggregate: A1
Method: co-expression across 16 blood transcriptome conditions

Genes (70):
PUM3 PPP1R16B STK39 TP53RK ORC5 LANCL1 TBC1D31 GTPBP4 DNAJC10 ABCE1 GLOD4 NUP160 RFC1 CCDC6 NKRF URI1 UBQLN4 MFSD6 ANAPC1 AGK OGFOD1 FBXO31 NIFK HS.213061 HS.276860 DIS3L
PRPS1 NIPAL3 ZBTB14 DNAJA3 ESYT2 ZZZ3 WWP1 ZNF816 SLC4A7 HACD2 TTC4 LPAR5 WDR4 WDR54 MAP3K4 UTP4 GFM1 NOC3L XPO4 DPH2 ZMYND11 BUD23 CDK6 NOL11 TTC19
ZNF146 MBNL2 IARS1 ZNF544 KDSR ZNHIT6 ZBTB24 AKAP11 NUP205 LPIN1 LOC647346 RASGRP3 SEPHS1 ELP3 RALGAPA1 BMS1 UTP14A PRMT6 STAMBPL1
